GO term: cellular response to type I interferon
Species: Homo sapiens
Database: Gene Ontology annotations
Description: Any process that results in a change in state or activity of a cell (in terms of movement, secretion, enzyme production, gene expression, etc.) as a result of a type I interferon stimulus. Type I interferons include the interferon-alpha, beta, delta, episilon, zeta, kappa, tau, and omega gene families.
Identifier: GO:0071357
Synonyms: cellular response to type I IFN
Parent terms: is a response to type I interferon; is a cellular response to cytokine stimulus
Child terms with annotated genes: type I interferon-mediated signaling pathway (47)
Aspect: biological process
Evidence codes: IDA direct assay; NAS non-traceable author statement

Genes annotated directly (36):
- PSMC3 (proteasome 26S subunit, ATPase 3): involved in, NAS PMID:31380390
- PSMB4 (proteasome 20S subunit beta 4): involved in, NAS PMID:31380390
- PSMB6 (proteasome 20S subunit beta 6): involved in, NAS PMID:31380390
- PSMC6 (proteasome 26S subunit, ATPase 6): involved in, NAS PMID:31380390
- PSMD6 (proteasome 26S subunit, non-ATPase 6): involved in, NAS PMID:31380390
- PSMD11 (proteasome 26S subunit, non-ATPase 11): involved in, NAS PMID:31380390
- PSMB5 (proteasome 20S subunit beta 5): involved in, NAS PMID:31380390
- PSMD4 (proteasome 26S subunit ubiquitin receptor, non-ATPase 4): involved in, NAS PMID:31380390
- PSMD7 (proteasome 26S subunit, non-ATPase 7): involved in, NAS PMID:31380390
- PSMD3 (proteasome 26S subunit, non-ATPase 3): involved in, NAS PMID:31380390
- PSMC4 (proteasome 26S subunit, ATPase 4): involved in, NAS PMID:31380390
- PSMC5 (proteasome 26S subunit, ATPase 5): involved in, NAS PMID:31380390
- PSMD2 (proteasome 26S subunit ubiquitin receptor, non-ATPase 2): involved in, NAS PMID:31380390
- PSMB1 (proteasome 20S subunit beta 1): involved in, NAS PMID:31380390
- PSMA1 (proteasome 20S subunit alpha 1): involved in, NAS PMID:31380390
- PSMA3 (proteasome 20S subunit alpha 3): involved in, NAS PMID:31380390
- PSMD14 (proteasome 26S subunit, non-ATPase 14): involved in, NAS PMID:31380390
- PSMD13 (proteasome 26S subunit, non-ATPase 13): involved in, NAS PMID:31380390
- PSMD12 (proteasome 26S subunit, non-ATPase 12): involved in, NAS PMID:31380390
- PSMA5 (proteasome 20S subunit alpha 5): involved in, NAS PMID:31380390
- PSME2 (proteasome activator subunit 2): involved in, NAS PMID:31380390
- PSMB2 (proteasome 20S subunit beta 2): involved in, NAS PMID:31380390
- PSMB7 (proteasome 20S subunit beta 7): involved in, NAS PMID:31380390
- PSMC2 (proteasome 26S subunit, ATPase 2): involved in, NAS PMID:31380390
- PSMA6 (proteasome 20S subunit alpha 6): involved in, NAS PMID:31380390
- PSMB3 (proteasome 20S subunit beta 3): involved in, NAS PMID:31380390
- PSMC1 (proteasome 26S subunit, ATPase 1): involved in, NAS PMID:31380390
- PSMA7 (proteasome 20S subunit alpha 7): involved in, NAS PMID:31380390
- PSMA4 (proteasome 20S subunit alpha 4): involved in, NAS PMID:31380390
- SEM1 (SEM1 26S proteasome subunit): involved in, NAS PMID:31380390
- PSMA2 (proteasome 20S subunit alpha 2): involved in, NAS PMID:31380390
- PSME1 (proteasome activator subunit 1): involved in, NAS PMID:31380390
- ADRM1 (ADRM1 26S proteasome ubiquitin receptor): involved in, NAS PMID:31380390
- PSMD8 (proteasome 26S subunit, non-ATPase 8): involved in, NAS PMID:31380390
- PSMD1 (proteasome 26S subunit, non-ATPase 1): involved in, NAS PMID:31380390
- IFIT1 (interferon induced protein with tetratricopeptide repeats 1): involved in, IDA PMID:19008854

Complexes and other annotated entities (3):
- 19S-20S-PA28-alphabeta hybrid proteasome complex: involved in, NAS PMID:31380390
- PA28-alphabeta double-capped 20S proteasome complex: involved in, NAS PMID:31380390
- PA28-alphabeta single-capped 20S proteasome complex: involved in, NAS PMID:31380390

Further genes annotated to more specific terms (47):
TRAF3, IFNK, IFNA6, IFNA16, STAT2, TBK1, OAS3, IFITM2, IFITM3, SP100, IRF3, TRIM65, IFNA8, MYD88, IKBKE, IRAK1, IFNAR1, IFNA4, CR2, IFNA21, IFNA7, IFNA14, TYK2, STAT1, JAK1,
IFNAR2, OASL, MAVS, IFNW1, TBKBP1, IFNA1, IFI27, OAS2, IFITM1, SIN3A, IFNA5, HDAC4, IFNA10, C9JQL5, IFNA17, IRF7, IFNA2, OAS1, IFNB1, TANK, AZI2, IFNE
